Organism: Rattus norvegicus
Source: Gene Ontology annotations
Aspect: biological process
Evidence codes: IBA biological aspect of ancestor; ISO sequence orthology

Genes annotated directly (2):
- Lats1 (large tumor suppressor kinase 1): involved in, IBA
- Lats2 (large tumor suppressor kinase 2): acts upstream of or within, ISO | involved in, IBA

Genes annotated directly: acts upstream of or within, ISO (7):
- Bcl2l11 (Bcl2-like 11)
- Cacna1c (calcium voltage-gated channel subunit alpha1 C)
- Flvcr1 (FLVCR choline and heme transporter 1)
- Foxc1 (forkhead box C1)
- Foxc2 (forkhead box C2)
- Mael (maelstrom spermatogenic transposon silencer)
- Sav1 (salvador family WW domain containing protein 1)

Further genes annotated to more specific terms (130):
Acacb Adrb1 Agt Akap1 Akap6 Akt1 Ankrd26 Apc Arx Asz1 Bmp10 Bmpr1a Cacna2d2 Cav3 Ccn4 Ccnb1 Ccnd2 Cdk1 Cga Cited2 Col14a1 Ctdp1 Cxadr Ddx39b Dspp
Dusp6 Dyrk1a Edn1 Ep300 Erbb4 Fdps Fgf2 Fgf20 Fgf8 Fgf9 Fgfr1 Fgfr2 Foxp1 Fxn G6pd Gata4 Gata6 Gja1 Gli1 Gsk3a H19 Hamp Hdac2 Hey2 Hlx
Igf1 Igf2 Il7 Kcnk2 Mapk1 Mapk11 Mapk14 Mef2c Men1 Mir1 Mir133a1 Mir199a2 Mir19a Mir19b1 Mir19b2 Mir1a-1 Mir204 Mir208a Mir210 Mir222 Mir25 Mir3582 Mir410 Mir451a Mir494
Mir495 Mir873 Mtor Myh6 Ncam1 Nkx2-5 Nog Notch1 Nr3c1 Nrg1 Pak1 Parp2 Pi16 Pim1 Pin1 Ppara Prox1 Pten Ptk2 Rag2 Rbm10 Rbp4 Rbpj Rgs2 Rgs4
Sash3 Serp1 Sirt1 Slc25a4 Slc6a4 Smo Stk3 Stk4 Tbx1 Tbx2 Tbx20 Tbx5 Tcf7l2 Tgfbr1 Tgfbr2 Tgfbr3 Tomm70 Tp73 Trip10 Vgll4 Wnt2 Wt1 Wwc1 Wwc2 Wwc3
Yap1 Ybx3 Yy1 Zfp418 Zfpm2

GO term: regulation of organ growth
Any process that modulates the frequency, rate or extent of growth of an organ of an organism.
Identifier: GO:0046620
Parent terms: is a regulation of developmental growth; is a regulation of multicellular organismal process
Regulates: regulates organ growth
Child terms with annotated genes: negative regulation of organ growth (48); positive regulation of organ growth (74); regulation of heart growth (105)
